Organism: Mus musculus
Source: miEAA, GO Annotations indirect mature

microRNAs (53):
- mmu-miR-100-5p
- mmu-miR-10a-5p
- mmu-miR-10b-5p
- mmu-miR-1192
- mmu-miR-1195
- mmu-miR-1199-5p
- mmu-miR-125b-5p
- mmu-miR-155-5p
- mmu-miR-17-5p
- mmu-miR-181a-5p
- mmu-miR-185-5p
- mmu-miR-1955-3p
- mmu-miR-1971
- mmu-miR-1981-5p
- mmu-miR-19b-3p
- mmu-miR-1a-3p
- mmu-miR-206-3p
- mmu-miR-222-3p
- mmu-miR-223-3p
- mmu-miR-26a-5p
- mmu-miR-290a-5p
- mmu-miR-292a-5p
- mmu-miR-297a-5p
- mmu-miR-298-5p
- mmu-miR-3089-5p
- mmu-miR-324-3p
- mmu-miR-329-3p
- mmu-miR-339-5p
- mmu-miR-340-5p
- mmu-miR-3473a
- mmu-miR-362-3p
- mmu-miR-425-5p
- mmu-miR-431-5p
- mmu-miR-495-3p
- mmu-miR-5101
- mmu-miR-5135
- mmu-miR-590-3p
- mmu-miR-665-3p
- mmu-miR-669e-5p
- mmu-miR-690
- mmu-miR-694
- mmu-miR-706
- mmu-miR-709
- mmu-miR-714
- mmu-miR-741-3p
- mmu-miR-742-3p
- mmu-miR-759
- mmu-miR-7b-5p
- mmu-miR-804
- mmu-miR-876-5p
- mmu-miR-882
- mmu-miR-99a-5p
- mmu-miR-99b-5p

microRNA set: regulation of bone mineralization (GO:0030500)
